Disease: liver cancer
Species: Homo sapiens
Database: Alliance of Genome Resources disease annotations
Description: A hepatobiliary system cancer that is located in the liver.
Identifier: DOID:3571
Synonyms: ca liver - primary; cancer of liver; hepatic cancer; malignant hepato-biliary neoplasm; malignant neoplasm of liver; malignant neoplasm of liver, not specified as primary or secondary
Parent terms: is a hepatobiliary system cancer; is a endocrine gland cancer; is a Liver Neoplasms
Child terms with annotated genes: liver carcinoma (487); hepatoblastoma (17)
Further genes annotated only to more specific terms: 459
Evidence codes: IAGP association of genotype and phenotype; IDA direct assay; IEA electronic annotation; IEP expression pattern; IMP mutant phenotype

Associated genes (66):
- ACOT12 (acyl-CoA thioesterase 12): implicated via orthology, IEA based on Acot12 (Rno)
- BRAF (B-Raf proto-oncogene, serine/threonine kinase): implicated via orthology, IEA based on Braf (Rno) | implicated, IAGP PMID:22331825; IAGP PMID:23010994; IAGP PMID:26775732; 2 more
- CCL2 (C-C motif chemokine ligand 2): marker, IEP PMID:27058904
- CCND1 (cyclin D1): marker via orthology, IEA based on Ccnd1 (Rno)
- CCND2 (cyclin D2): marker, IEP PMID:19508551 | implicated, IDA PMID:30308939
- CCNE1 (cyclin E1): marker via orthology, IEA based on Ccne1 (Rno)
- CCNG1 (cyclin G1): implicated, IMP PMID:10910035
- CD44 (CD44 molecule (IN blood group)): marker, IEP PMID:17991717
- CES1 (carboxylesterase 1): marker via orthology, IEA based on Ces1d (Rno)
- CHD4 (chromodomain helicase DNA binding protein 4): implicated, IMP PMID:28486105
- CHUK (component of inhibitor of nuclear factor kappa B kinase complex): implicated, IMP PMID:27367027
- CKS1B (CDC28 protein kinase regulatory subunit 1B): implicated via orthology, IEA based on CKS1 (Sce)
- CKS2 (CDC28 protein kinase regulatory subunit 2): implicated via orthology, IEA based on CKS1 (Sce)
- CXCL12 (C-X-C motif chemokine ligand 12): marker, IEP PMID:30789971
- CXCL8 (C-X-C motif chemokine ligand 8): implicated, IMP PMID:29679563
- CXCR4 (C-X-C motif chemokine receptor 4): marker, IEP PMID:30789971 | implicated, IMP PMID:29436696
- DAXX (death domain associated protein): implicated, IAGP PMID:30339629; IAGP PMID:30342802 | marker, IEP PMID:31942198
- DDR1 (discoidin domain receptor tyrosine kinase 1): implicated, IMP PMID:29438985
- DDR2 (discoidin domain receptor tyrosine kinase 2): implicated, IMP PMID:21701781
- DMD (dystrophin): marker via orthology, IEA based on Dmd (Rno)
- DOCK6 (dedicator of cytokinesis 6): implicated, IMP PMID:29587866
- ERRFI1 (ERBB receptor feedback inhibitor 1): marker via orthology, IEA based on Errfi1 (Rno)
- FBXW7 (F-box and WD repeat domain containing 7): marker, IEP PMID:28846828
- FGFR1 (fibroblast growth factor receptor 1): marker, IEP PMID:19082464
- FOSL2 (FOS like 2, AP-1 transcription factor subunit): implicated, IMP PMID:30114390
- GPC3 (glypican 3): marker, IEP PMID:28801286
- GPT (glutamic--pyruvic transaminase): marker, IEP PMID:22922605
- GPT2 (glutamic--pyruvic transaminase 2): marker, IEP PMID:22922605
- HMBS (hydroxymethylbilane synthase): marker via orthology, IEA based on Hmbs (Rno)
- IKBKB (inhibitor of nuclear factor kappa B kinase subunit beta): implicated, IMP PMID:27367027
- IKBKG (inhibitor of nuclear factor kappa B kinase regulatory subunit gamma): implicated, IMP PMID:27367027
- IL10 (interleukin 10): marker, IEP PMID:30610790
- IL2 (interleukin 2): implicated, IDA PMID:11591892; IDA PMID:9354462
- IQSEC1 (IQ motif and Sec7 domain ArfGEF 1): implicated, IMP PMID:22662237
- JAK2 (Janus kinase 2): implicated via orthology, IEA based on Jak2 (Rno) | marker, IEP PMID:27788478 | implicated, IMP PMID:27788478
- MAP2K7 (mitogen-activated protein kinase kinase 7): marker, IEP PMID:24533778
- MIR141 (microRNA 141): marker, IEP PMID:28617555
- MIR148B (microRNA 148b): implicated, IMP PMID:29587866
- MIR155 (microRNA 155): marker, IEP PMID:26885061
- MIR200B (microRNA 200b): marker, IEP PMID:28617555
- MIR200C (microRNA 200c): marker, IEP PMID:28617555
- MIR223 (microRNA 223): marker, IEP PMID:28846828
- MIR494 (microRNA 494): implicated, IMP PMID:24859161
- MIR597 (microRNA 597): implicated, IMP PMID:31245295
- MPL (MPL proto-oncogene, thrombopoietin receptor): marker, IEP PMID:23747337; IEP PMID:30770989
- MRE11 (MRE11 double strand break repair nuclease): implicated via orthology, IEA based on MRE11 (Sce)
- MUC3A (mucin 3A, cell surface associated): marker via orthology, IEA based on Muc3a (Rno)
- NRAS (NRAS proto-oncogene, GTPase): implicated, IAGP PMID:28011498; IAGP PMID:28787433; IAGP PMID:26799184
- PCNA (proliferating cell nuclear antigen): marker via orthology, IEA based on Pcna (Rno)
- PMP22 (peripheral myelin protein 22): marker via orthology, IEA based on Pmp22 (Rno)
- POLE (DNA polymerase epsilon, catalytic subunit): implicated via orthology, IEA based on POL2 (Sce)
- RICTOR (RPTOR independent companion of MTOR complex 2): marker, IEP PMID:30404068
- RNF43 (ring finger protein 43): marker, IEP PMID:28789449
- SERPINA10 (serpin family A member 10): marker via orthology, IEA based on Serpina10 (Rno)
- SETD2 (SET domain containing 2, histone lysine methyltransferase): marker, IEP PMID:26172293
- SLC3A2 (solute carrier family 3 member 2): marker via orthology, IEA based on Slc3a2 (Rno)
- SLC7A5 (solute carrier family 7 member 5): marker via orthology, IEA based on Slc7a5 (Rno)
- SLCO1B1 (solute carrier organic anion transporter family member 1B1): marker, IEP PMID:21625523
- SLCO2B1 (solute carrier organic anion transporter family member 2B1): marker, IEP PMID:21625523
- SLIT2 (slit guidance ligand 2): marker via orthology, IEA based on Slit2 (Rno)
- SMAD4 (SMAD family member 4): implicated, IAGP PMID:29551247 | marker, IEP PMID:17390050
- SRC (SRC proto-oncogene, non-receptor tyrosine kinase): marker, IEP PMID:7678609
- SYT13 (synaptotagmin 13): marker via orthology, IEA based on Syt13 (Rno)
- TGFBR2 (transforming growth factor beta receptor 2): marker via orthology, IEA based on Tgfbr2 (Rno)
- VEGFA (vascular endothelial growth factor A): marker, IEP PMID:22156924
- XRCC1 (X-ray repair cross complementing 1): marker, IEP PMID:30088263
